GO term: circulatory system process
Species: Danio rerio
Database: Gene Ontology annotations
Description: An organ system process carried out by any of the organs or tissues of the circulatory system. The circulatory system is an organ system that moves extracellular fluids to and from tissue within a multicellular organism.
Identifier: GO:0003013
Parent terms: is a system process
Child terms with annotated genes: heart process (70); vascular process in circulatory system (47); blood circulation (132)
Aspect: biological process
Evidence codes: IEA electronic annotation

Genes annotated directly (2):
- uts2r1 (urotensin 2 receptor 1): involved in, IEA
- uts2r5 (urotensin-2 receptor 5): involved in, IEA

Further genes annotated to more specific terms (137):
- abcg2d (ATP binding cassette subfamily G member 2 (JR blood group))
- abraa (actin binding Rho activating protein a)
- ace (angiotensin I converting enzyme (peptidyl-dipeptidase A) 1)
- acvrl1 (activin A receptor like type 1)
- adgrl2a (adhesion G protein-coupled receptor L2a)
- adm2b (adrenomedullin 2b)
- adma (adrenomedullin a)
- admb (adrenomedullin b)
- adra1d (adrenoceptor alpha 1D)
- adra2c (adrenoceptor alpha 2C)
- adra2db (adrenergic, alpha-2D-, receptor b)
- adrb3a (adrenoceptor beta 3a)
- agtr1a (angiotensin II receptor, type 1a)
- agtr1b (angiotensin II receptor, type 1b)
- agtrap (angiotensin II receptor associated protein)
- alpk2 (alpha kinase 2)
- ankhd1 (ankyrin repeat and KH domain containing 1)
- apex1 (apurinic/apyrimidinic endodeoxyribonuclease 1)
- apln (apelin)
- arhgef7b (Rho guanine nucleotide exchange factor 7b)
- avpr2aa (arginine vasopressin receptor 2a, duplicate a)
- avpr2ab (arginine vasopressin receptor 2a, duplicate b)
- avpr2b.1 (arginine vasopressin receptor 2b, tandem duplicate, 1)
- bag3 (BAG cochaperone 3)
- bdkrb2 (bradykinin receptor B2)
- bicd2b (BICD cargo adaptor 2b)
- calhm5.1 (calcium homeostasis modulator family member 5, tandem duplicate 1)
- cbfb (core-binding factor subunit beta)
- ccdc80 (coiled-coil domain containing 80)
- ccm2 (CCM2 scaffold protein)
- ccm2l (CCM2 like scaffold protein)
- cmlc1 (cardiac myosin light chain-1)
- crip2 (cysteine rich protein 2)
- cryabb (crystallin, alpha B, b)
- csrp3 (cysteine and glycine rich protein 3)
- desma (desmin a)
- disp1 (dispatched RND transporter family member 1)
- dnd1 (DND microRNA-mediated repression inhibitor 1)
- dsc2l (desmocollin 2 like)
- dspa (desmoplakin a)
- dspb (desmoplakin b)
- edn2 (endothelin 2)
- edn3b (endothelin 3b)
- ednrab (endothelin receptor type Ab)
- ednrba (endothelin receptor type Ba)
- ednrbb (endothelin receptor type Bb)
- egf (epidermal growth factor)
- enpep (glutamyl aminopeptidase)
- flvcr2a (FLVCR choline and putative heme transporter 2a)
- flvcr2b (FLVCR choline and putative heme transporter 2b)
- foxc1a (forkhead box C1a)
- foxc1b (forkhead box C1b)
- gja1b (gap junction protein alpha 1b)
- gnb5a (G protein subunit beta 5a)
- gper1 (G protein-coupled estrogen receptor 1)
- hand2 (heart and neural crest derivatives expressed 2)
- hbegfb (heparin binding EGF like growth factor b)
- hcn4 (hyperpolarization activated cyclic nucleotide gated potassium channel 4)
- hs3st1l1 (heparan sulfate (glucosamine) 3-O-sulfotransferase 1-like1)
- htr1aa (5-hydroxytryptamine receptor 1A a)
- htr7a (5-hydroxytryptamine receptor 7a)
- htr7b (5-hydroxytryptamine (serotonin) receptor 7b)
- htr7c (5-hydroxytryptamine (serotonin) receptor 7c)
- htr7d
- icam3 (intercellular adhesion molecule 3)
- itga4 (integrin subunit alpha 4)
- kcne4 (potassium voltage-gated channel subfamily E regulatory subunit 4)
- kcnk1b (potassium two pore domain channel subfamily K member 1b)
- kcnk3a (potassium two pore domain channel subfamily K member 3a)
- kcnk3b (potassium two pore domain channel subfamily K member 3b)
- krit1 (KRIT1 ankyrin repeat containing)
- lims1 (LIM zinc finger domain containing 1)
- lims2 (LIM zinc finger domain containing 2)
- lrrc39 (leucine rich repeat containing 39)
- mfsd2aa (MFSD2 lysolipid transporter A, lysophospholipid a)
- mfsd2ab (MFSD2 lysolipid transporter A, lysophospholipid b)
- mgat1b (alpha-1,3-mannosyl-glycoprotein 2-beta-N-acetylglucosaminyltransferase b)
- mios (missing oocyte, meiosis regulator, homolog (Drosophila))
- mybpc3 (myosin binding protein C3)
- myh11a (myosin, heavy chain 11a, smooth muscle)
- myh7 (myosin heavy chain 7)
- myh7l (myosin heavy chain 7-like)
- myot (myotilin)
- myzap (myocardial zonula adherens protein)
- nkx2-5 (NK2 homeobox 5)
- nos1 (nitric oxide synthase 1 (neuronal))
- npc1 (Niemann-Pick disease, type C1)
- npc2.1 (NPC intracellular cholesterol transporter 2, tandem duplicate 1)
- nppa (natriuretic peptide A)
- nppb (natriuretic peptide B)
- ogdha (oxoglutarate dehydrogenase a)
- ogdhb (oxoglutarate dehydrogenase b)
- oxtra (oxytocin receptor a)
- oxtrb (oxytocin receptor b)
- pitx2 (paired-like homeodomain 2)
- plcb3 (phospholipase C, beta 3 (phosphatidylinositol-specific))
- pleca (plectin a)
- plecb (plectin b)
- plvapb (plasmalemma vesicle associated protein b)
- popdc1 (popeye domain cAMP effector 1)
- rad21a (RAD21 cohesin complex component a)
- rangrf (RAN guanine nucleotide release factor)
- rbfox1l (RNA binding fox-1 homolog 1, like)
- rbpms2a (RNA binding protein, mRNA processing factor 2a)
- rnf213a (ring finger protein 213a)
- scfd1 (sec1 family domain containing 1)
- scube2 (signal peptide, CUB domain, EGF-like 2)
- septin15 (septin 15)
- sgcd (sarcoglycan, delta (dystrophin-associated glycoprotein))
- sgcg (sarcoglycan, gamma)
- shha (sonic hedgehog signaling molecule a)
- si:ch211-202p1.5 (si:ch211-202p1.5)
- si:ch211-266g18.10 (si:ch211-266g18.10)
- si:dkey-63b1.1 (si:dkey-63b1.1)
- slc2a12 (solute carrier family 2 member 12)
- smyd2a (SET and MYND domain containing 2a)
- smyd2b (SET and MYND domain containing 2b)
- spen (spen family transcriptional repressor)
- spx (spexin hormone)
- sra1 (steroid receptor RNA activator 1)
- src (SRC proto-oncogene, non-receptor tyrosine kinase)
- strip1 (striatin interacting protein 1)
- taf1a (TATA box binding protein (TBP)-associated factor, RNA polymerase I, A)
- tango2 (transport and golgi organization 2 homolog (Drosophila))
- tcap (titin-cap (telethonin))
- tjp2a (tight junction protein 2a (zona occludens 2))
- tjp3 (tight junction protein 3)
- tnni1d (troponin I, skeletal, slow d)
- tnni2a.4 (troponin I type 2a (skeletal, fast), tandem duplicate 4)
- tnni2b.1 (troponin I type 2b (skeletal, fast), tandem duplicate 1)
- tpma (alpha-tropomyosin)
- urp1 (urotensin-related peptide 1)
- uts2a (urotensin 2, alpha)
- uts2b (urotensin 2, beta)
- uts2r4 (urotensin-2 receptor 4)
- vcp (valosin containing protein)
- washc5 (WASH complex subunit 5)
